NCOA3 (nuclear receptor coactivator 3)
Homo sapiens, ChEA3 tissue library, cervix

Content: genes co-expressed with the factor in samples of this tissue

Co-expressed genes (300):
SUDS3, INTS2, PANK3, SIX4, GRAMD1C, ZC3H11A, ELK4, CEP57L1, PTAR1, GOLGB1, ZNF678, AP1G1, CACUL1, UBN2, RNF169, LRP6, KIAA0753, PKN2, OSBPL2, RIC8B, LTN1, TRIM37, BRWD1, ARFGEF1, TRIM33,
CEP350, PLEKHA8, PHF3, RP11-474D14.2, UBR5, INTS8, IBTK, MTX3, TMEM65, PIAS1, RLIM, LRRC58, FBXL4, VWDE, CCP110, USP25, NR2C1, ODF2L, NTAN1P2, CEP120, RP3-405J10.5, UBXN7, RP11-192M23.1, ZBTB33, RAVER2,
TTC21B, DNA2, REV1, CSPP1, RP11-568G11.4, VPS54, ANKRD27, PHIP, SNX13, RBAK, EFCAB7, CXADR, ZNF107, ZZZ3, RP11-241F15.1, CEP290, HEATR5B, CEP97, DCUN1D4, MPHOSPH9, ATL2, L2HGDH, TARBP1, NDUFAF7, PTPDC1,
KLHL11, BBX, RANBP2, NUFIP2, TBL1XR1, ARFGEF2, RICTOR, ZBTB41, DENND11, COG3, TEX56P, ZFP62, SMC6, ZNF587, ATAD5, ECT2, PTPN4, USP33, SHPRH, TRIM6, SUZ12, CMTM4, TOP6BL, CENPF, MKLN1,
ZNF782, ZMYM2, ARHGAP5, RP11-1070B7.3, CRYBG3, PAXBP1, POLG2, PRKAA2, ANGEL2, ZNF148, TAS2R64P, MON2, YOD1, DMXL1, PFKFB2, DNM1L, CAPRIN2, EXPH5, NSMCE4A, KIF20B, LPGAT1, MCM8, XPO4, ZNF451, U2SURP,
ZNF558, NHLRC2, IST1, SLC35F5, FAM185BP, XPO1, MED13, PRR14L, UBR2, RP11-384B12.3, ZMYM1, MYSM1, RP11-175P13.3, USP34, ATP5F1AP10, RP11-737O24.3, NEK4, TOGARAM1, ZBTB34, PRPF39, ASB7, SAMD8, ASB14, SPICE1, FUBP1,
MRE11, ZNF449, PAIP1P1, TOR1AIP2, NPAT, RAD54B, PATJ, BIRC6, CENPI, ZNF207, CEPT1, HAUS6, SLMAP, RP11-406H23.5, BNIP2, ZNF33BP1, ENTPD5, ENTPD7, CH17-258A22.4, CRYZP1, PIK3C2A, ZMYND8, DDX17, ZYG11A, TLK2,
ZDHHC23, FHIP2A, OGA, CTAGE15, RP11-673D15.8, AGTPBP1, DCAF4L2, BRWD3, RAB3GAP2, SLC5A3, SMCHD1, DMTF1, CTAGE4, PTK2, EEF1AKMT2, ZNF326, CEP95, TCP11L2, ATXN1, STIL, AC083875.2, MTF2, TAS2R20, PRKAB2, TCERG1,
ANKRD20A8P, PPP4R3B, WDR35, ZNF292, MBTD1, SCML2, SENP6, SNRPGP4, GFOD1, NKTR, RHOT1, PRPF40A, KDM5B, USP24, ZNF680, AC008072.1, ZNF318, MSH6, CATSPER2, MAP3K2, RABGGTB, SLC25A36, RP4-635A23.3, GDPD1, RP11-564D11.3,
ZGRF1, TRPM7, NTPCR, PRP4K, GEN1, TTC14, ANKRD36, GALK2, METTL21AP1, TASOR, ZXDA, PDE7A, CDK13, FAM199X, BRAF, KLHL15, SKIC3, BDP1, TAS2R43, AC026348.1, GK5, STRN, S100PBP, FANCB, RGPD8,
CD46, TRAF5, APC, RP11-289A15.1, CBX5P1, NAA35, TMEM67, HMGB3P9, TMEM170B, GOLGA4, RP11-536L3.4, UGGT2, CIP2A, BRIP1, RBM33, EIF4A2, DOP1A, DIP2B, CEP295, NT5C2, ZRANB3, MAVS, CRKL, SBNO1, HSPE1P13,
HELZ, POTEF, TEX15, CHD9, ANKRD46, MED23, WDR11, THAP12, TAF1D, SLC60A2, VCPIP1, RBM12B, SYDE2, RP11-160A9.3, ABCA5, MTAPP2, SYNE2, SLC4A7, AKAP10, PTCD3, ASPM, PHLDB2, KNL1, YEATS2, FANCM
